Organism: Mus musculus
Source: MSigDB 2026.2.Mm, Mammalian Phenotype Ontology

Members (18):
Lat, Lck, Il2rg, Cd247, Gpr18, Nckap1l, Il15, Ccl25, Btnl1, Abcb1a, Ptprc, Btnl6, Cyrib, Il15ra, Ikzf1, Il7r, Ccr9, Ccr10

Gene set: MP_DECREASED_MATURE_GAMMA_DELTA_T_CELL_NUMBER
reduced number of a mature T cell expressing an gamma-delta T cell receptor complex
Exact source: MP:0008354
